CellMarker 2024
Organism: Mus musculus
Source: Enrichr
Each entry lists marker genes of a cell type.

## Epithelial Generated pre-granulosa(EPG) Cell Fetal Ovary Mouse
Genes: Bace2, Gpc3, Hmcn1, Cst8, Gng13, Folr1, Lgr5

## Erythroid Cell Bone Marrow Mouse
Genes: Alas2, Tfrc, NR1I4, Cpox, Bpgm, Rhd

## Erythroid Progenitor Cell Blood Mouse
Genes: Csf1r, Gypa, Klf1, Epor, Gata1

## Excitatory Neuron Brain Mouse
Genes: Neurod2, Neurod6, Sv2c, Satb2, Slc17a6, Slc17a7

## Fibro-adipogenic Progenitor Cell Muscle Mouse
Genes: Pdgfra, Tnc, Ccn4, Cxcl5, Dpp4

## Fibroblast Blood Vessel Mouse
Genes: Fn1, Lcn2, Timp1, Prg4, Spp1, Ecrg4, Dcn

## Fibroblast Breast Mouse
Genes: Col1a2, Col1a1, Pdgfra, Col3a1, Fn1

## Fibroblast Heart Muscle Mouse
Genes: Col1a1, Comp, Postn, Pdgfra, Tagln, Ltbp2

## Fibroblast Intestine Mouse
Genes: Col1a1, Pdgfra, Grem1, En1, Cel, Vim, Dlk1, Myh11

## Fibroblast Liver Mouse
Genes: Clec3b, Entpd2, Pdgfra, Col15a1, Fbln2, Lrat, Thy1, Gli1

## Follicular B Cell Undefined Mouse
Genes: Il2ra, Pax5, Ikzf1, Fcer1g, Scarb1, Foxo1

## Ganglion Cell Retina Mouse
Genes: Tfap2d, Mapt, Zic1, Nefl, Nefm, Thy1, Pou4f2, Rbpms2

## Germ Cell Embryo Mouse
Genes: Sycp3, Mcf2, Hexb, Pou5f1, Zp3, Fut4, Morc1

## Germ Cell Liver Mouse
Genes: Nanos3, Sox2, Prdm14, Nanog, Pou5f1

## Germinal Center (GC) T Follicular Helper Cell Bone Marrow Mouse
Genes: Il4, Il21, Tox2, Bcl6, Sh2d1a, Cxcr5, Pdcd1, Icos

## Germinative Layer Cell Skin Mouse
Genes: Lef1, MT2A, Id1, Ube2c, Id3, Hmgb2, Dcn

## Glial Cell Brain Mouse
Genes: S100a1, Plp1, Tnc, Mki67, Sox10

## Glial Cell Tongue Mouse
Genes: Ncam1, S100a1, Scn7a, Slc1a3, Slc6a2

## Glutamatergic Cell Brain Mouse
Genes: Shox2, Cacna2d1, Slc17a6, Scn2a, Cbln2

## Goblet Cell Colon Mouse
Genes: Muc2, Zg16, Tff3, Clca1, Fcgbp

## Goblet Cell Trachea Mouse
Genes: Spdef, Lipf, Pax9, Gp2, Tff2

## Granulocyte Bone Marrow Mouse
Genes: Cebpa, Cebpe, Itgam, Ltf, Pglyrp1, Rhou, S100a8

## Granulocyte Bone Mouse
Genes: Tanc1, Cebpe, Gfi1, Chd7, Far2, Prkcb, Tmem53, S100a8

## Granulocytic Neutrophil Blood Mouse
Genes: Gstm1, Lcn2, Mpo, Ltf, S100a9, S100a8

## Granulosa Cell Ovary Mouse
Genes: Amhr2, Kitl, Fst, Camta1, Foxl2, Gata4, Inhbb, Foxo1

## Greater Epithelial Ridge Cell Inner Ear Mouse
Genes: Socs3, Socs1, Dlx5, Igfbp3, Igf2

## Hair Cell Inner Ear Mouse
Genes: Efemp1, Fgf8, Mb, Myo6, Kcna10, Myo7a, Otof

## Hematopoietic Cell Adipose Tissue Mouse
Genes: Slamf1, Ptprc, Spi1, Kit, Thy1

## Hematopoietic Stem Cell Blood Mouse
Genes: Slamf1, Robo4, Kit, Il2ra, Vwf, Hoxb5, Thy1

## Hematopoietic Stem Cell Progenitor Cell Bone Mouse
Genes: Egr1, Gfi1b, Jun, Csf1, Fos, Ikzf2, Gata2, Gata1

## Hepatocellular Cell Liver Mouse
Genes: Ahsg, Cdh3, Glul, Cyp2e1, Cd24a

## Hormone Sensing Progenitor Mammary Gland Mouse
Genes: Prlr, Cited1, S100a6, Pgr, Cd14, Esr1

## Immune Cell Adipose Tissue Mouse
Genes: Il1b, Il10, Il6, Tnf, Il2

## Immune Cell Breast Mouse
Genes: Fyb1, Ptprc, Srgn, Rgs1, Stk17b, Laptm5, Vps37b, P2ry10

## Inhibitory Neuron Brain Mouse
Genes: Reln, Sst, Mb, Slc32a1, Gad2

## Inner Cell Mass Embryo Mouse
Genes: Foxa2, Sox2, Sox17, Gata6, Gata4, Lifr, Nanog

## Interstitial Macrophage Lung Mouse
Genes: FCGR1A, Cx3cr1, Fn1, Apoe, Spp1, Mertk, Trem2

## Intestinal Stem Cell Epithelium Mouse
Genes: Jun, Olfm4, Igfbp4, Pdgfa, Lgr5

## Intestinal Stem Cell Small Intestine Mouse
Genes: Olfm4, Sox9, Ascl2, Bmi1, Lgr5

## Invariant Natural Killer T (iNKT)1 Cell Thymus Mouse
Genes: Il4, Xcl1, Tbx21, Zbtb16, Nkg7, Gata3

